Transcription factor: FOXK2 (forkhead box K2)
Species: Homo sapiens
Database: ChEA3 tissue library, adipose
Content: genes co-expressed with the factor in samples of this tissue

Co-expressed genes (300):
ARMC5, WDR24, ASB6, TECPR2, CENPBD2P, MRPS2, XYLT2, PITPNM1, FBXL19, RNF126, ZNF574, LMTK2, RAB43, BANP, CACFD1, HGS, DHX37, ZNF646, PRRT3, GRWD1, RPS6KB2, PGAP6, CAPN15, ZBTB45, ZNF747,
MAZ, GATAD2A, MAPKBP1, TRIOBP, RPTOR, MAP1S, GTF3C1, KLC2, PPAN, GNB1L, TONSL, MOCS3, RRP1, AP3D1, XPO5, DNASE1L2, GBF1, NUDT22, POLR1A, NACC1, ST3GAL2, PMM2, AP1B1, GALNT2, SRA1,
SH3GL1, SLC25A1P5, FKRP, LRWD1, ZNF205, ESS2, MAPK7, ABHD11, NOP14, PELO, POLR3D, SLC4A2, TXNRD2, CENPN, AMPD2, SPINDOC, ALG12, RRP12, ZNF282, H2BC12, WDR81, TIGD5, PPP1R10, AP2A1, TOMM40,
SBF1, PPP1R37, CSNK1G2, EDC4, NCDN, SLX4, GPSM1, E4F1, FAM86DP, ZNF629, RAMACL, TMEM201, INTS5, TBL3, LLGL1, TANC2, C16orf95, RECQL4, CTDP1, MED27, FAM86C1P, RCC2, PIAS4, MGRN1, URB1,
SENP8, TANGO6, SPNS1, CCNF, ZNF598, DHX30, THAP4, DFFA, SFXN5, ORAI3, DNAAF5, LRRC41, TXNL4B, KATNIP, PRMT2IP, BCAR1, PUSL1, RNF40, PPP6R1, EMC1, LMAN2, ARHGAP39, STK11, ATAD3A, INTS1,
FZR1, TRAF7, AXIN1, CCDC86, DDX54, KDM4B, ZNF628, PPP1R3F, LONP1, DHX34, PHRF1, MBLAC1, ZBED4, TM9SF1, SCRIB, RAVER1, ATP13A2, CSNK2A1, ATG101, PRPF31, RHOBTB2, AP5Z1, RNF215, DAGLA, ARHGEF18,
SMARCA4, NUTF2, MGAT2, THOP1, OPLAH, RABEP2, ABHD16B, FSIP1, ELOA, DLG5, CTB-50L17.10, GNB5, SGTA, TTLL12, ZNF668, DNAJC5, GMEB2, FBXW8, TNFRSF10B, ST6GALNAC4, EVI5L, KPNA6, MROH1, RPUSD1, DNMBP,
SLC66A1, RBM10, NCLN, FARSA, BCKDK, CHSY3, SCYL1, FKBP4, HCFC1, PTRH1, NRXN2, DESI1, APBA3, SCAMP4, MYL6B, SLC10A3, GLIS3, CBX6, CAPN5, ADRM1, DEAF1, RABL6, SIAH2, BYSL, ZFP41,
IMP3, NAA60, SCAP, IRF2BP1, LIAT1, MYBBP1A, BAHD1, ELK1, CHPF2, TGFBR3L, ZNF74, RCN1, ZBTB17, SEPTIN9, EIF4G1, GJD3, ZNF593, ZFTA, IPO4, MED26, GNA11, MZT2A, APC2, ZNF526, ADAT3,
CHMP6, CTB-75G16.1, FAM187A, FAM216A, NPAS2, TCF3, SLC50A1, OGFR, CA5BP1, SACK1G, PPP5C, SIX5, ZNF787, C19orf47, SNAPC2, TXLNA, MAPK12, MICB, FLRT1, NOL6, MRGBP, MANEAL, SHB, TNFRSF1A, MPI,
CACTIN, FAM53A, TRAF4, FAAP100, SCAF1, AEN, OGFOD2, ABL1, DVL2, PDLIM4, SPECC1L, MBD3, ATAD3B, NKIRAS2, BCAR3, PAK4, PANK4, PPP1R35, ZSWIM8, KDM1A, SIGMAR1, DENND2B, KTI12, ORAI1, CCNQ,
ZNF771, ZNF837, MARK4, NELFA, DVL1, SRGAP2, KDM4D, U47924.6, GPC1, PGP, NT5C1B, CFAP410, AARS2, MBOAT7, SERPINH1, LAPTM4B, LMF1, CTD-3138B18.4, RCC1, YARS1, CANT1, VAX2, PTPN1, B3GALT6, ZNF749
